double-stranded DNA binding
Sus scrofa, Gene Ontology annotations

Binding to double-stranded DNA.

Identifier: GO:0003690
Synonyms: dsDNA binding
Parent terms: is a DNA binding
Child terms with annotated genes: double-stranded telomeric DNA binding (9); left-handed Z-DNA binding (1); double-stranded methylated DNA binding (5); mismatched DNA binding (12); hemi-methylated DNA-binding (3); supercoiled DNA binding (2); DNA-DNA tethering activity (2); sequence-specific double-stranded DNA binding (1268)
Aspect: molecular function
Further genes annotated only to more specific terms: 1250
Evidence codes: IBA biological aspect of ancestor; IDA direct assay; IEA electronic annotation; IMP mutant phenotype; ISS sequence or structural similarity

Genes annotated directly (11):
- CENPS (centromere protein S): contributes to, IEA
- CGAS (cyclic GMP-AMP synthase): enables, ISS; IBA; IEA
- HMGB2 (high mobility group box 2): enables, IDA PMID:11275566; IMP PMID:11754747; IEA
- MSH2 (mutS homolog 2): contributes to, IBA; IEA
- MSH4 (mutS homolog 4): contributes to, IBA
- MSH6 (mutS homolog 6): contributes to, IBA; IEA
- PCID2 (PCI domain containing 2): enables, IEA; IBA
- SARM1 (sterile alpha and TIR motif containing 1): enables, ISS
- XRCC5 (X-ray repair cross complementing 5): contributes to, IBA
- XRCC6 (X-ray repair cross complementing 6): contributes to, IBA | enables, IEA
- ZCCHC3 (zinc finger CCHC-type containing 3): enables, IEA; IBA

Genes annotated directly: enables, IEA (52):
- A0A8W4FN54
- APTX (aprataxin)
- ARID4A (AT-rich interaction domain 4A)
- ATF3 (activating transcription factor 3)
- BANF1 (barrier to autointegration nuclear assembly factor 1)
- BRCA2 (BRCA2 DNA repair associated)
- CGGBP1 (CGG triplet repeat binding protein 1)
- CRY1 (cryptochrome circadian regulator 1)
- DDX11 (DEAD/H-box helicase 11)
- DDX60 (DExD/H-box helicase 60)
- DHX35 (DEAH-box helicase 35)
- DHX9 (DExH-box helicase 9)
- F1S1P4
- FBH1 (F-box DNA helicase 1)
- FOS (Fos proto-oncogene, AP-1 transcription factor subunit)
- FOSB (FosB proto-oncogene, AP-1 transcription factor subunit)
- FOSL1 (FOS like 1, AP-1 transcription factor subunit)
- FOSL2 (FOS like 2, AP-1 transcription factor subunit)
- IFIT5 (interferon induced protein with tetratricopeptide repeats 5)
- JDP2 (Jun dimerization protein 2)
- LMNB1 (lamin B1)
- LOC100739480 (uncharacterized LOC100739480)
- LOC102165761 (heterogeneous nuclear ribonucleoprotein U)
- MCM10 (minichromosome maintenance 10 replication initiation factor)
- MEN1 (menin 1)
- MND1 (meiotic nuclear divisions 1)
- MTERF1 (mitochondrial transcription termination factor 1)
- NEIL3 (nei like DNA glycosylase 3)
- NKX2-8 (NK2 homeobox 8)
- PAX4 (paired box 4)
- PEG3 (paternally expressed 3)
- POLG2 (DNA polymerase gamma 2, accessory subunit)
- POLR3F (RNA polymerase III subunit F)
- PRKDC (protein kinase, DNA-activated, catalytic subunit)
- PURA (purine rich element binding protein A)
- PURB (purine rich element binding protein B)
- RAD51 (RAD51 recombinase)
- REXO4 (REX4 homolog, 3'-5' exonuclease)
- RIGI (RNA sensor RIG-I)
- RXRA (retinoid X receptor alpha)
- SMAD2 (SMAD family member 2)
- SP1 (Sp1 transcription factor)
- SPRTN (SprT-like N-terminal domain)
- SUB1 (SUB1 regulator of transcription)
- TARDBP (TAR DNA binding protein)
- TDG (thymine DNA glycosylase)
- TEF (TEF transcription factor, PAR bZIP family member)
- TREX1 (three prime repair exonuclease 1)
- WDR48 (WD repeat domain 48)
- WHR1 (winged helix repair factor 1)
- ZNF454 (zinc finger protein 454)
- ZNF649

Genes annotated directly: enables, IBA; IEA (4):
H1-0, KIN, RAD51AP1, SYCP1

Genes annotated directly: enables, IBA (11):
MNDA, CAMTA1, DMC1, A0A286ZSP8, CAMTA2, PSMC3IP, H1-7, H1-8, SMC3, LOC100514009, H1-6
